PMC4783232 F1
Homo sapiens, Enrichr library PFOCR Pathways 2023

Study: PMC4783232
Set type: genes read from a pathway figure of a published paper
Resource: https://pfocr.wikipathways.org/

Genes (9):
ETS1 MYC AGO2 EGFR KDM6A KDM6B DGCR8 ELK1 DROSHA
